Kinase: NTRK3 (neurotrophic receptor tyrosine kinase 3)
Species: Homo sapiens
Database: KEA3, PhosphoNetworks.rawKSI library
Content: substrates found on protein microarrays (PhosphoNetworks)

Substrates (108):
- GATA3 (GATA binding protein 3)
- PHAX (phosphorylated adaptor for RNA export)
- TTF2 (transcription termination factor 2)
- EIF4B (eukaryotic translation initiation factor 4B)
- PPP2R5D (protein phosphatase 2 regulatory subunit B'delta)
- TRIP10 (thyroid hormone receptor interactor 10)
- TSC22D4 (TSC22 domain family member 4)
- EXOSC5 (exosome component 5)
- POP7 (POP7 ribonuclease P/MRP subunit)
- PRDM10 (PR/SET domain 10)
- XRCC4 (X-ray repair cross complementing 4)
- NOC2L (NOC2 like nucleolar associated transcriptional repressor)
- KHDRBS2 (KH RNA binding domain containing, signal transduction associated 2)
- TRIM26 (tripartite motif containing 26)
- ETS1 (ETS proto-oncogene 1, transcription factor)
- ZC3H7A (zinc finger CCCH-type containing 7A)
- MAX (MYC associated transcriptional regulator X)
- HPCA (hippocalcin)
- ABI2 (abl interactor 2)
- CDK2AP1 (cyclin dependent kinase 2 associated protein 1)
- CSDC2 (cold shock domain containing C2)
- SSX2 (SSX family member 2)
- CSRP3 (cysteine and glycine rich protein 3)
- PRKCD (protein kinase C delta)
- TDP2 (tyrosyl-DNA phosphodiesterase 2)
- SRXN1 (sulfiredoxin 1)
- GPBP1L1 (GC-rich promoter binding protein 1 like 1)
- CTTN (cortactin)
- ETV7 (ETS variant transcription factor 7)
- TERF2IP (TERF2 interacting protein)
- EIF4A2 (eukaryotic translation initiation factor 4A2)
- SMPX (small muscle protein X-linked)
- SSBP4 (single stranded DNA binding protein 4)
- ACTL6B (actin like 6B)
- LRRFIP1 (LRR binding FLII interacting protein 1)
- TBX20 (T-box transcription factor 20)
- ZNF397 (zinc finger protein 397)
- UBXN1 (UBX domain protein 1)
- RUVBL2 (RuvB like AAA ATPase 2)
- FIP1L1 (factor interacting with PAPOLA and CPSF1)
- MRPL10 (mitochondrial ribosomal protein L10)
- SF3B4 (splicing factor 3b subunit 4)
- HAGH (hydroxyacylglutathione hydrolase)
- CCDC25 (coiled-coil domain containing 25)
- TFPT (TCF3 fusion partner)
- IRF3 (interferon regulatory factor 3)
- CHEK2 (checkpoint kinase 2)
- MLX (MAX dimerization protein MLX)
- CSRP1 (cysteine and glycine rich protein 1)
- NOL7 (nucleolar protein 7)
- LAS1L (LAS1 like ribosome biogenesis factor)
- RIPK3 (receptor interacting serine/threonine kinase 3)
- ZNF428 (zinc finger protein 428)
- BMX (BMX non-receptor tyrosine kinase)
- MEOX1 (mesenchyme homeobox 1)
- DSE (dermatan sulfate epimerase)
- HCLS1 (hematopoietic cell-specific Lyn substrate 1)
- ZCCHC8 (zinc finger CCHC-type containing 8)
- ZYX (zyxin)
- ASAP3 (ArfGAP with SH3 domain, ankyrin repeat and PH domain 3)
- PSPC1 (paraspeckle component 1)
- RAD23B (RAD23 nucleotide excision repair protein B)
- SRSF1 (serine and arginine rich splicing factor 1)
- IL17B (interleukin 17B)
- ATF2 (activating transcription factor 2)
- SRRM3 (serine/arginine repetitive matrix 3)
- NELFA (negative elongation factor complex member A)
- EP400 (E1A binding protein p400)
- BFAR (bifunctional apoptosis regulator)
- PRPF8 (pre-mRNA processing factor 8)
- CIAO1 (cytosolic iron-sulfur assembly component 1)
- MEIS2 (Meis homeobox 2)
- MRE11 (MRE11 double strand break repair nuclease)
- ZMYM5 (zinc finger MYM-type containing 5)
- PPIE (peptidylprolyl isomerase E)
- ZHX1 (zinc fingers and homeoboxes 1)
- TRIM28 (tripartite motif containing 28)
- CRIP2 (cysteine rich protein 2)
- EIF4H (eukaryotic translation initiation factor 4H)
- CHGB (chromogranin B)
- MAGEB6 (MAGE family member B6)
- MEX3C (mex-3 RNA binding family member C)
- KCNIP2 (potassium voltage-gated channel interacting protein 2)
- RBM17 (RNA binding motif protein 17)
- LZTFL1 (leucine zipper transcription factor like 1)
- ZMYM3 (zinc finger MYM-type containing 3)
- ATF6 (activating transcription factor 6)
- NUP35 (nucleoporin 35)
- ETF1 (eukaryotic translation termination factor 1)
- SNRNP70 (small nuclear ribonucleoprotein U1 subunit 70)
- MBNL3 (muscleblind like splicing regulator 3)
- AGER (advanced glycosylation end-product specific receptor)
- CC2D1A (coiled-coil and C2 domain containing 1A)
- DGCR8 (DGCR8 microprocessor complex subunit)
- CSDE1 (cold shock domain containing E1)
- LIG1 (DNA ligase 1)
- MYRF (myelin regulatory factor)
- NSUN3 (NOP2/Sun RNA methyltransferase 3)
- RXRG (retinoid X receptor gamma)
- MIS18BP1 (MIS18 binding protein 1)
- PPP1R13L (protein phosphatase 1 regulatory subunit 13 like)
- ANKS1A (ankyrin repeat and sterile alpha motif domain containing 1A)
- ZHX3 (zinc fingers and homeoboxes 3)
- CSTF2T (cleavage stimulation factor subunit 2 tau variant)
- PRKAR1A (protein kinase cAMP-dependent type I regulatory subunit alpha)
- CARHSP1 (calcium regulated heat stable protein 1)
- XPA (XPA, DNA damage recognition and repair factor)
- ASAP2 (ArfGAP with SH3 domain, ankyrin repeat and PH domain 2)
